# thymine catabolic process

Organism: Candida albicans SC5314
Source: Gene Ontology annotations
Aspect: biological process
Evidence codes: IBA biological aspect of ancestor

The chemical reactions and pathways resulting in the breakdown of thymine, 5-methyluracil, one of the two major pyrimidine bases present (as thymidine) in DNA but not found in RNA other than (as ribothymidine) in transfer RNA, where it is a minor base.

Genes annotated directly (1):
- ALD6 (Ald6p): involved in, IBA

Identifier: GO:0006210
Synonyms: thymine breakdown; thymine catabolism; thymine degradation
Parent terms: is a pyrimidine nucleobase catabolic process; is a thymine metabolic process
